Organism: Homo sapiens
Source: DSigDB
Evidence: text mining of abstracts

Genes named with it (1):
- KSR1 (kinase suppressor of ras 1): PMID 21144541, 19623605, 20398122, 21718568, 20824868

Compound: Pivampicillin
